Organism: Rattus norvegicus
Source: Gene Ontology annotations
Aspect: cellular component
Evidence codes: IEA electronic annotation; ISO sequence orthology

Genes annotated directly (1):
- Hps4 (HPS4, biogenesis of lysosomal organelles complex 3 subunit 2): located in, IEA; ISO

Further genes annotated to more specific terms (3):
Abcc4, Itpr1, Lamp2

GO term: platelet dense granule
Electron-dense granule occurring in blood platelets that stores and secretes adenosine nucleotides and serotonin. They contain a highly condensed core consisting of serotonin, histamine, calcium, magnesium, ATP, ADP, pyrophosphate and membrane lysosomal proteins.
Identifier: GO:0042827
Synonyms: bull's eye body; platelet dense body
Parent terms: is a secretory granule
Child terms with annotated genes: platelet dense granule membrane (3)
